Organism: Homo sapiens
Source: Harmonizome dataset GeneRIF Biological Term Annotations
Set type: biological term
Association: gene-biological term associations from literature-supported statements describing functions of genes
Measurement: association by literature curation

Genes (41):
CXCL14, THNSL2, SLC40A1, TNFSF11, KCNJ6, PAG1, PCA3, CFL1, SLC26A4, PPM1B, TP53, TF, AFP, IGF1, STAT6, SREBF1, HAMP, TPO, BIRC5, CLCN1, CXCR4, AIPL1, RAF1, IL6, NAMPT,
NFKB1, PRKCA, ATP2C2, IL10, PGR, CASP3, TNF, TFRC, FYN, CCND1, TGFB1, TBXA2R, MC4R, DRD4, GP1BA, PAX3

Gene list: insensitive
